Gene list: Barrett Esophagus_Esophageal Tissue_GSE1420
Species: Homo sapiens
Database: Harmonizome dataset GEO Signatures of Differentially Expressed Genes for Diseases
Study: GSE1420
Link: http://www.ncbi.nlm.nih.gov/geo/query/acc.cgi?acc=GSE1420
Set type: disease perturbation
Association: gene-disease associations by differential expression of gene following disease perturbation
Measurement: gene expression by microarray

Increased expression (300):
ATG4B, EIF2B1, UGGT1, OSGEP, CLCF1, SEC61A1, CNNM2, ELOA, AKAP11, RELB, LAMC2, PANX1, PIP5K1B, PTPN18, CARS1, RAB5C, ZSWIM4, SECISBP2, KRT81, ATF5, ZNF324B, IGF2R, SLC31A1, SPRED2, RRBP1,
DIS3, DESI2, ARSB, MORF4L2, CXXC1, FARP2, RNF34, DUSP6, DPP3, SLC35E1, MADD, REC8, PARP3, CLP1, COG2, TGOLN2, ACAA2, IGF2BP2, KCNJ5, NECTIN2, EGLN2, HLA-F, RAB32, MKLN1, PLAUR,
PZP, CAP1, ATP13A2, PSMD1, FAABTP, MYCNOS, VPS33B, MAT2A, ARHGAP17, SLC7A7, CEMIP2, DHRS2, SLC75A1, OSMR, MRPL16, SLC9A1, SBNO2, SLC20A1, NADK, ITGA3, UTP25, HMGXB3, SMURF2, MR1, CD63,
TNFRSF12A, KDM5B, KLHL18, CYRIB, S100A6, ARPC1B, STX1A, LOXL2, ZNHIT1, BMP1, MYDGF, ARAP3, ARHGEF1, LONP1, LHFPL2, SULT1B1, IFRD2, IL32, YIF1B, MYH9, POFUT2, LSM1, INF2, TULP3, SLC12A7,
HBEGF, SLC23A2, LRRC59, GOSR1, KIAA0894, ASB1, C11orf24, HOXA7, HLA-G, KDM4A, FEZ2, KRT8, PGM3, MAPK10, TMEM92, CUL7, GABPB1, ATL2, SDF4, KRT18P38, SOCS3, HYOU1, GALNT7, ITPR3, PAFAH1B2,
ADPGK, DR1, PHKG1, LY9, SYDE1, MARCKSL1, CCDC73, E2F3, SIN3B, TRIB1, TENT5A, ABCF1, ADAR, SHC1, BAK1, HLA-C, WDR4, STK17B, KDELR2, NPC1, VPS39, LRRFIP1, TCF3, UFD1, SDF2L1,
C1orf115, DTYMK, SERP1, YRDC, GRK6, IFNA17, TYK2, WIPF2, INPP5D, SPPL2B, ANKRD10, KCNV2, OSBPL3, VIPR2, SFXN3, RABGAP1, SLC26A6, KDELR3, FCHO2, SLC7A11, CSNK1D, FAM114A2, DOK4, LUC7L, GAST,
RPA4, CMTM6, GPATCH2, ARMC7, ADM2, TCIRG1, NRF1, AKAP8, C1orf159, HNRNPAB, CDKN1A, ENTPD4, FLNB, CDKN2A, KIAA0040, SH2D3A, ALG5, EFNB2, PDIA4, XRCC2, ARMC2, B2M, CHRNE, FURIN, NOD1,
AP2B1, C22orf46P, QTMAN, HOXB7, ENTPD6, CLCN5, ATG9A, DNAJA1, TNFRSF1B, MYOF, IFI27, TTLL5, EZR, MYO10, CAT, EPHB2, MYO9B, XRCC6, CEP70, PGPEP1, PEX12, MBOAT7, ECE1, EFHD2, TM9SF2,
LIMA1, CSNK1G2, MYO9A, DCTN1, PITPNM1, AXIN1, NUCLEOLIN, CMKLR1, OR7A5, NFATC1, OR1A1, TMX2, GBF1, TRANK1, PDIA5, GPR153, MLEC, ALPK1, ATF7IP2, ZNF236, DNAJC15, ALOX12P2, PTPRK, TMEM127, RPN1,
UNC93B1, HPCAL4, ZNF362, PFN1, TIGAR, CCS, SEL1L3, PLXNA3, GTF2E2, STK10, EEIG1, CATSPER2, MNT, MLF2, RPS6KA4, CIAO1, PLXNA1, KRTAP1-1, AEN, GON4L, NEDD9, CREB3L2, CLIC1, BID, TCL1A,
KHDRBS1, VENTX, IKZF5, KAT6B, H4C7, SLC39A8, MCF2L, TBC1D10B, PTRH2, DERL2, UTP20, ZC3HAV1, PTCRA, KLHL36, ADAM22, SPATA6L, CUX1, UTP6, SYMPK, SLC38A10, GALNT10, ASAP2, FUBP1, GPR35, CCNJL

Decreased expression (300):
ATP5MC2P1, POLR3C, ZNF34, SUPT4H1, DPH5, SIGLEC6, ARHGDIG, PTCD2, PPP2R5A, SRR, GNAO1, RFC1, HBQ1, YLPM1, TESK2, ARNT, DLEU1, ZNHIT3, NSUN3, VAMP4, PDE6D, DYNC2H1, POU6F1, PPP2R5D, SH3PXD2A,
CNIH4, KLHDC3, DOCK1, SORBS3, SCNM1, CDH8, HNRNPA0, GPR162, KIR2DS2, HIKESHI, MRPL11, ZBTB7A, ZNF143, SENP3, ELAVL4, GCDH, SPAG9, IDH3B, RPS8, GEMIN8, WTAP, SNX15, COPA, ING2, HAGH,
UBR7, MAG, HSPA12A, IGBP1, SAFB, PSMG1, CS, DSTNP2, TSNAXIP1, ZNF16, GJD2, GAB2, PARP16, IFT46, S100A13, SIK2, TUBGCP4, KCMF1, TCL1B, ERCC8, CD80, RAF1, BAD, SPSB1, POMC,
COQ3, PLA2G12A, CAPZB, INPP5K, TOX4, TRIOBP, NRG2, CHST4, B3GAT1, ATP5PO, BOLA1, RPS25, RAB3IP, TUBB7P, DNAJB12, DMAC2L, ZW10, GPLD1, SCN8A, MKNK1, COX6CP1, TBC1D5, METTL18, ALPP, LAPTM4A,
GAL, PARP2, KEAP1, DAO, KCNIP1, G2E3, KLHL20, DNAJC4, EIF4EBP2, SUMO2, MAK16, THG1L, RECK, GRM4, STAMBP, TSEN34, CIT, CDH7, LOC100506469, GPI, FBRS, BICRA, CHST10, RNF121, B3GNT1,
SAMD14, ZNF609, SSBP3, PNO1, GFRA3, RNF167, MAT1A, GART, BRD8, INHBC, TBCCD1, NDUFB7, CD3G, CDK9, FKBP4, PCGF1, ERCC6, AFF3, TSR2, UBE2M, WNT6, CSPG5, CCDC22, RARB, NPTX1,
LOC100506571, POLR2I, SLC9A6, RPL35P8, CUTC, PLAC9, MFAP1, SGSM2, PSMA1, UBAP2L, SAP130, NUP214, ATP6V1G2, PHB2, RSPH14, MAP2K7, C1orf35, LRRC47, B3GNT4, DDT, TTLL2, INS, EIF2B4, MYF6, CHAD,
FRAT2, KBTBD4, ZNF556, RPP38, DTX2P1-UPK3BP1-PMS2P11, TAAR3P, TUBA8, SLC22A14, PPM1F, C8orf44, BLOC1S1, CRTAC1, ATP5MG, MTMR8, MAPK14, YARS2, ZNF410, EFHC2, OPLAH, WDR59, FRAT1, RPP14, PHF2, TEFM, RYK,
WWP2, ITGAE, SLCO1C1, APOO, TBC1D9B, MPRIP, LANCL1, GTPBP1, MTHFD2L, RPL36A, BCS1L, RPS4X, IGSF9B, CBFA2T2, YBX1, PNPO, DUSP21, TEX261, UBE3B, FLJ13224, SLC25A38, RGS11, AKT2, TNKS, XPO7,
MRPL46, PSMA2, RPL15, AGK, COX6C, H1-1, PDCL, NDUFA8, NEU2, TBCA, GCC1, DRD2, ZNF253, SALL2, PQBP1, VDAC3, GPATCH4, POLD2, UBE2I, HDAC5, PPOX, ETNK2, IFT52, NKAPD1, MYL6,
KATNA1, NDUFB8, PPP2R1A, MSH4, DHODH, SH3GLB2, ZFP36L1, ELP6, DSTYK, MCCC1, GTF2I, PDE6G, ARAP1, RPL22, ELOC, ADORA3, GTF2H5, EMC7, MRPS18B, DGCR6, GAB1, PDCD1LG2, PNLIPRP1, CXCR6, ZNF471,
MED12, UBE3A, ESR2, GLS2, DYNLRB1, CYP17A1, CCDC6, TXNL4B, ZNF589, RGS10, RNGTT, NFYC, PPIC, TAF5L, TAF4, PRKAG1, PMS2P3, C9orf40, LAGE3, HAUS4, MGAT1, ROBO4, USP21, ZNF223, NF2
